MP:0020137 decreased bone mineralization
Mus musculus, Enrichr library MGI Mammalian Phenotype 2017

Set type: genes associated with a phenotype

Genes (32):
Acp2, Alpl, Ano6, Atp6v1h, Ccp110, Cebpb, Chuk, Col11a1, Col12a1, Col1a1, Creb3l1, Crh, Csf1, Csf1r, Cyp27b1, Ebf1, Eif2ak3, Esr1, Flnb, Fzd9, Hspg2, Id4, Isg15, Itgb2, Kdm6b,
Lmna, Lrp5, Naca, Pax8, Pex2, Pex7, Phex
